LINC00472 (long independently transcribed non-coding RNA 472)
Homo sapiens, LncTarD

Positively regulated targets (5):
- DEDD (death effector domain containing): Lung adenocarcinoma, ceRNA(miR-24-3p), cell proliferation(-);apoptosis process(+); PMID 30175664
- JP2: Atrial fibrillation, ceRNA(miR-24), cancer progression(+); PMID 31562981
- PDCD4 (programmed cell death 4): Hepatocellular carcinoma, ceRNA(miR-93-5p), cell proliferation(-);cell invasion(-);cell migration(-); PMID 30522853
- RYR2 (ryanodine receptor 2): Atrial fibrillation, ceRNA(miR-24), cancer progression(+); PMID 31562981
- TRIM8 (tripartite motif containing 8): Acute hepatic injury, ceRNA(miR-373-3p), apoptosis process(+);cell viability(-); PMID 33129786

Negatively regulated targets (3):
- MCM6 (minichromosome maintenance complex component 6): Triple-negative breast cancer, epigenetic regulation, apoptosis process(+);cell migration(-);cell invasion(-); PMID 33668040
- NFKB1 (nuclear factor kappa B subunit 1): Breast cancer, phosphorylation, cell proliferation(-);cell invasion(-);cell migration(-);tumor growth(-); PMID 30830488
- YBX1 (Y-box binding protein 1): Lung adenocarcinoma, interact with protein, cell migration(+);cel invasion(+);epithelial to mesenchymal transition(+); PMID 33144579
